combined oxidative phosphorylation deficiency 9
Drosophila melanogaster, Alliance of Genome Resources disease annotations

A combined oxidative phosphorylation deficiency that has material basis in homozygous or compound heterozygous mutation in the MRPL3 gene on chromosome 3q22.1.

Identifier: DOID:0111472
Synonyms: COMBINED OXIDATIVE PHOSPHORYLATION DEFECT TYPE 9; COXPD9; MRPL3-RELATED CONDITION
Parent terms: is a autosomal recessive disease; is a combined oxidative phosphorylation deficiency
Evidence codes: IEA electronic annotation

Associated genes (1):
- mRpL3 (mitochondrial ribosomal protein L3): implicated via orthology, IEA based on MRPL3 (Hsa)
